# benzaldehyde dehydrogenase (NAD+) activity

Organism: Canis lupus familiaris
Source: Gene Ontology annotations
Aspect: molecular function
Evidence codes: IBA biological aspect of ancestor; IEA electronic annotation

Catalysis of the reaction: benzaldehyde + NAD+ + H2O = benzoate + NADH + H+.

Genes annotated directly (2):
- ALDH1A1 (aldehyde dehydrogenase 1 family member A1): enables, IBA
- ADH4 (alcohol dehydrogenase 4 (class II), pi polypeptide): enables, IEA

Identifier: GO:0018479
Parent terms: is a aldehyde dehydrogenase (NAD+) activity
